Organism: Macaca mulatta
Source: Gene Ontology annotations
Aspect: biological process
Evidence codes: IBA biological aspect of ancestor; IEA electronic annotation

Genes annotated directly (3):
- SESN1 (sestrin 1): involved in, IBA
- SESN2 (sestrin 2): involved in, IBA; IEA
- SESN3 (sestrin 3): involved in, IBA

Genes annotated directly: involved in, IEA (9):
- ATF2 (activating transcription factor 2)
- ATF4 (activating transcription factor 4)
- LARS1 (leucyl-tRNA synthetase 1)
- MTOR (mechanistic target of rapamycin kinase)
- RNF167 (ring finger protein 167)
- RRAGB (Ras related GTP binding B)
- RRAGD (Ras related GTP binding D)
- SAR1A (secretion associated Ras related GTPase 1A)
- SAR1B (secretion associated Ras related GTPase 1B)

GO term: cellular response to leucine starvation
Any process that results in a change in state or activity of a cell (in terms of movement, secretion, enzyme production, gene expression, etc.) as a result of deprivation of leucine.
Identifier: GO:1990253
Parent terms: is a cellular response to amino acid starvation
